14676830-Table5
Homo sapiens, Harmonizome dataset GeneSigDB Published Gene Signatures

Study: PMID:14676830
Link: http://genesigdb.org/genesigdb/signaturedetail.jsp?signatureId=14676830-Table5
Set type: PubMedID
Association: gene-PubMedID associations by PubMedID of publication reporting gene signature
Measurement: association by data aggregation

Genes (14):
- ARHGDIB (Rho GDP dissociation inhibitor beta)
- BEX4 (brain expressed X-linked 4)
- CD46 (CD46 molecule)
- CNN3 (calponin 3)
- CXCR4 (C-X-C motif chemokine receptor 4)
- EID1 (EP300 interacting inhibitor of differentiation 1)
- FERMT2 (FERM domain containing kindlin 2)
- MAGED1 (MAGE family member D1)
- PPID (peptidylprolyl isomerase D)
- REEP5 (receptor accessory protein 5)
- SH3BGRL (SH3 domain binding glutamate rich protein like)
- SLC2A3 (solute carrier family 2 member 3)
- SMC1A (structural maintenance of chromosomes 1A)
- ZHX3 (zinc fingers and homeoboxes 3)
